Organism: Homo sapiens
Source: DSigDB
Evidence: PubChem bioassay activity

Targets (2):
- PTGER2 (prostaglandin E receptor 2)
- GLP1R (glucagon like peptide 1 receptor): Potency 0.0184 uM

Compound: Salbutamol
